Organism: Arabidopsis thaliana
Source: Plant Cistrome DAP-seq (O'Malley et al. 2016)
Assay: DAP-seq on PCR-amplified, unmethylated leaf genomic DNA
Peaks: 1303
Target rule: peak summit from 1,000 bp upstream to 200 bp downstream of the gene start

Genes with a peak near their start (480):
PYD1, AT2G30550, AT5G19340, AT5G50335, AT3G12710, AT3G23270, AT5G18403, PEX4, AT1G16858, PUM10, AT4G26650, AT1G66920, BEL1, AT4G37225, NADK1, AT1G28390, AT4G34910, AT1G76050, AT5G35732, SCPL12, AT2G46640, MIR391, AT1G22160, TOC64-III, AT3G55573,
AT3G14067, SAG29, AT2G40820, MAPR3, AT3G41979, MYB40, AT2G05812, LAG1, MEO, ESE2, BSK2, AT1G52750, AT2G42425, AT5G16730, AT5G61240, AT4G39720, AT1G14460, AIRP2, AT4G25250, LYK4, AT2G40530, AT1G58265, AT3G61160, AT4G16560, TRM23,
AT1G74940, GEX2, AT1G16670, AT2G23171, AT1G71320, PSK4, AT3G59210, AT1G78480, BGAL8, PDC3, GID1B, GH3.3, SNOR111, AT1G07175, CCR1, RDM4, SUMM2, AT4G37235, AT2G21110, AT3G55580, AT3G23750, AT4G23432, AT5G07770, IMPA-5, AtMYB103,
TRM11, AT5G62780, AT1G35330, AT5G42140, AT1G55270, AT3G25590, NEK2, GL22, NAC011, AT3G14855, AT1G26796, RHM1, AT5G35460, AT5G25757, AT3G61290, AT3G52530, LZF1, AT1G80910, AT5G01570, AT3G04140, NOI, AT1G16950, LBD16, AT2G41475, AT1G02080,
RALFL18, AT5G18090, AT2G27660, AT2G21420, AT1G17400, AT2G04675, AT1G54890, AT1G66440, TBL14, AT5G52420, AT3G29720, NADP-ME2, AT3G14880, ATML1, PRP4, TRM21, AT5G27340, AT5G42370, AT5G10770, LSH6, AT1G77525, XDH2, AT1G13448, PUB19, PIP2;4,
AT4G12950, AT1G67210, AT1G12990, AUG4, AT1G06990, MKS1, MYB37, AT4G35130, AT1G12015, AT3G62200, AT3G28440, AT4G08039, GATA14, NTL, PRE1, SCPL11, AT3G17340, FIP1, CIP7, AT2G18680, TBL28, ASY2, LBD37, AT2G20280, AT5G49152,
HB22, AT4G35785, AT2G04680, AT4G34690, AT5G02230, Fh5, ALG10, AT1G72510, YUC7, AT3G47980, AT1G78560, CAX3, AT2G01023, KLCR2, AT3G46990, AT5G02930, AT2G03380, AT4G26255, RUP2, AT4G38300, DND1, AT1G31710, AT2G31560, AIR9, NAC1,
AT1G44010, CIPK12, AT4G05160, AT3G48460, TRM26, DGK3, AT4G33740, AT2G04060, AT2G14060, AT1G77100, AT3G21950, AT2G01480, UGT84B2, AT1G50750, ACD11, MGT1, AT1G78230, DUR3, AVA-P4, AT1G14960, AT5G45650, RTV1, AT3G14540, AT5G64550, AT1G77600,
AT2G41890, AT5G18400, AGP41, AT1G23330, CYP706A7, TO1, AT5G01215, GH9B10, AT4G07786, CYN, AT2G15340, AT2G01021, CIPK5, AT1G07650, AT1G77580, AT3G55566, AT1G26620, AT1G64530, AT2G20463, AT5G47060, TBL3, AT4G16270, AT4G18180, AT4G14380, AT4G35985,
AT4G39404, AT5G02420, AT2G39040, AT4G17765, AtS40-3, AT4G21640, CNBT1, AT5G50760, AT3G09960, AT5G10340, AT4G19220, AT4G22870, AT2G01020, UBC37, AT4G32020, AT3G09735, CYP71B7, AT5G37790, NST1, Cand3, AT4G35987, BGLU22, LCR7, AT5G43420, AT5G39480,
RALFL27, PFD5, MAP70-1, LGO, AT2G17300, ACR5, MYB34, AT5G40900, AT5G21100, LOX5, AT3G09020, STI, DGD2, PIP1C, AT2G03370, BBX12, AT2G07687, AT3G50290, AT3G53010, AT3G26880, AT5G61970, CKL6, AT5G49140, PHT4;3, LEP,
AT5G39230, UBC31, AT4G30090, AT3G54070, TTG2, emb2410, AT2G20170, AT1G69150, AT3G52565, GSL03, AT5G45275, SDE3, AT1G04040, HOL1, AXR3, WLIM2a, AT5G24206, SYP71, AT2G42060, AT1G15350, AT5G01320, AT4G11393, AT3G57420, AT4G22800, AT1G10340,
PDE135, AT1G34392, AT3G11690, CYP94D2, AT1G69526, WNK1, AT2G15260, AKR2B, AT5G18404, CER4, AT2G28360, AT2G02960, NFU3, SAHH2, AT1G63105, AT2G02520, AT5G47940, AAE12, AT4G09810, XPB2, BAS1, ARV1, AT5G39970, Y14, AT5G03010,
AT1G19230, AT3G14840, AT2G27830, AT2G19050, JAL22, AT3G09950, AT1G53930, AT1G16860, AT2G22890, KCS21, WOX5, MEE66, AT4G09630, AT4G25980, ATL9, AT5G64552, AT1G48280, AIR3, AT4G09170, LECRKA4.3, GLL22, AT1G57580, ATS3, AT2G24060, AT3G07670,
AT3G07660, AT3G13650, AT3G49300, MEE59, PAT1, AT2G04170, AT4G38690, UMAMIT47, AT1G02320, RSZ22a, HSL1, HMGB2, ZFP6, AT4G21630, AT4G23760, AT5G41350, AT5G07230, CYP71A19, AT5G02330, AT1G80200, SRF6, AT3G45070, AT1G14470, AT3G18360, AT3G24535,
AT2G36440, TIM44-2, AT1G08940, AT1G15620, AT1G27050, GID1A, AT2G18540, TPS12, GA2OX8, RBE, VPS60.2, AT3G06210, AT-HSFA5, AT3G49040, NRPB9B, RNS1, PIP1A, AT3G50810, AT5G21950, PAP3, AT3G63233, SGR5, SK 11, AT5G64030, AT3G62570,
AT3G07270, AGL79, AT1G23720, MLP423, AT1G25230, AT5G01710, CIPK9, PARP1, CKX7, GAE5, AT2G04360, AT2G16586, EXO70H5, AT4G22810, EXP3, AT1G22230, PLS, AT2G28370, TUB1, AT1G63850, AT5G63190, VSP1, AT1G62760, GLYR1, PUB29,
BBD1, AT3G43890, AT3G02960, ACS11, CIB22, AT5G44820, AT1G04720, AT1G19900, AT5G27330, AT3G50665, AT2G33710, AT5G67610, AT1G01490, AT4G11745, MAN1, AT5G52150, AT1G73110, AT1G56700, TOE3, AT3G51057, RAP2.2, AT1G11340, AT3G52570, AT3G17800, AT5G07225,
AT3G50140, AT1G24030, ACT3, PAP19, PFK1, AT2G01010, AT5G19590, ENT6, WRKY49, LSU2, AT1G71710, eIFiso4G2, TPS10, AT5G06770, AT5G01712, AT4G34695, ATG12A, AT1G70990, AT5G63080, AT5G18550, AT1G66460, AT1G31163, AT2G08986, SNRK2.5, JAL34,
AT5G60400, AGP16, AT1G01260, RBL1, AT1G27670

Regulon: ATHB13 binding targets
Family: Homeobox
Product: Homeobox-leucine zipper protein family
GEO sample: GSM1925358
